# sphinganine-1-phosphate biosynthetic process

Organism: Canis lupus familiaris
Source: Gene Ontology annotations
Aspect: biological process
Evidence codes: IBA biological aspect of ancestor; IEA electronic annotation

The chemical reactions and pathways resulting in the formation of sphinganine-1-phosphate, the phosphorylated derivative of D-erythro-2-amino-1,3-octadecanediol.

Genes annotated directly (1):
- SPHK2 (sphingosine kinase 2): involved in, IBA; IEA

Identifier: GO:0006669
Synonyms: dihydrosphingosine-1-phosphate biosynthesis; dihydrosphingosine-1-phosphate biosynthetic process; sphinganine-1-phosphate anabolism; sphinganine-1-phosphate biosynthesis; sphinganine-1-phosphate formation; sphinganine-1-phosphate synthesis
Parent terms: is a sphinganine-1-phosphate metabolic process; is a phospholipid biosynthetic process; is a sphingolipid biosynthetic process
